Organism: Rattus norvegicus
Source: Alliance of Genome Resources disease annotations
Evidence codes: IEA electronic annotation

Associated genes (1):
- Fdx2 (ferredoxin 2): implicated via orthology, IEA based on FDX2 (Hsa)

Disease: episodic mitochondrial myopathy with optic atrophy and reversible leukoencephalopathy
A multiple mitochondrial dysfunctions syndrome characterized by childhood onset of progressive muscle weakness and exercise intolerance, with episodic exacerbation, that has material basis in homozygous mutation in the FDX2 gene on chromosome 19p13. Additional more variable features include optic atrophy, reversible leukoencephalopathy, and later onset of a sensorimotor polyneuropathy.
Identifier: DOID:0070734
Synonyms: Episodic mitochondrial myopathy with or without optic atrophy and reversible leukoencephalopathy; MEOAL; MMDS8; Multiple mitochondrial dysfunctions syndrome 8
Parent terms: is a autosomal recessive disease; is a multiple mitochondrial dysfunctions syndrome; is a optic atrophy; is a mitochondrial myopathy; is a Leukoencephalopathies
